Organism: Homo sapiens
Source: Probes & Drugs

Targets (6):
- CHRM5 (cholinergic receptor muscarinic 5): biochemical pActivity 6.37
- CHRM2 (cholinergic receptor muscarinic 2): biochemical pActivity 6.37
- CHRM3 (cholinergic receptor muscarinic 3): biochemical pActivity 6.37
- CHRM1 (cholinergic receptor muscarinic 1): biochemical pActivity 6.37
- CHRM4 (cholinergic receptor muscarinic 4): biochemical pActivity 6.37
- CYP2C9 (cytochrome P450 family 2 subfamily C member 9): biochemical pActivity 4.9

Compound: ISOPILOCARPINE NITRATE
